Organism: Homo sapiens
Source: miEAA, NPInter mature

microRNAs (16):
- hsa-miR-10a-3p
- hsa-miR-10b-3p
- hsa-miR-142-3p
- hsa-miR-18a-3p
- hsa-miR-18b-5p
- hsa-miR-221-3p
- hsa-miR-29a-5p
- hsa-miR-29b-2-5p
- hsa-miR-370-3p
- hsa-miR-425-5p
- hsa-miR-4735-5p
- hsa-miR-489-3p
- hsa-miR-490-3p
- hsa-miR-491-3p
- hsa-miR-493-5p
- hsa-miR-5590-3p

microRNA set: RP5-940J5.9
